# PMC10238406-42003 2023 4964 MOESM4 ESM.xlsx-SupData9 - Up ABvsYB-intersections

Organism: Homo sapiens
Source: Enrichr library Rummagene signatures
Set type: gene sets mined from supplementary tables of open-access papers
Resource: https://rummagene.com/

Labelled up (13):
- HMOX1 (heme oxygenase 1)
- TNNC2 (troponin C2, fast skeletal type)
- MYL11 (myosin light chain 11)
- SYVN1 (synoviolin 1)
- TXNIP (thioredoxin interacting protein)
- MGAT2 (alpha-1,6-mannosyl-glycoprotein 2-beta-N-acetylglucosaminyltransferase)
- B3GALT1 (beta-1,3-galactosyltransferase 1)
- CKM (creatine kinase, M-type)
- HSPA5 (heat shock protein family A (Hsp70) member 5)
- HHEX (hematopoietically expressed homeobox)
- ID2 (inhibitor of DNA binding 2)
- CSAD (cysteine sulfinic acid decarboxylase)
- ARFGAP3 (ARF GTPase activating protein 3)

Study: PMC10238406
